lipid-A-disaccharide synthase activity
Pseudomonas aeruginosa PAO1, Gene Ontology annotations

Catalysis of the reaction: a lipid X + a UDP-2-N,3-O-bis[(3R)-3-hydroxyacyl]-alpha-D-glucosamine = a lipid A disaccharide + UDP + H+.

Identifier: GO:0008915
Parent terms: is a UDP-glycosyltransferase activity; is a hexosyltransferase activity
Aspect: molecular function
Evidence codes: IBA biological aspect of ancestor; IEA electronic annotation

Genes annotated directly (1):
- lpxB (lipid-A-disaccharide synthase): enables, IEA; IBA
